Organism: Homo sapiens
Source: Harmonizome
curated annotations of genes with molecular functions

ADGRL1, ADGRL2 (latrotoxin receptor activity; Combining with alpha-latrotoxin, a potent presynaptic neurotoxin, and transmitting the signal from one side of the membrane to the other to initiate a change in cell activity. (Gene Ontology, GO_0016524))
NAA10, NAA11 (peptide-glutamate-alpha-N-acetyltransferase activity; Catalysis of the reaction: acetyl-CoA + N-terminal L-glutamate in peptide = CoA + N-acetyl-L-glutamate-peptide. (Gene Ontology, GO_1990190))
CBS (cystathionine beta-synthase activity)
MYDGF (interleukin-17E receptor binding; Interacting selectively and non-covalently with the interleukin-17E receptor. (Gene Ontology, GO_0030380))
PNPO (pyridoxamine-phosphate oxidase activity; Catalysis of the reaction: pyridoxamine 5'-phosphate + H2O + O2 = pyridoxal 5'-phosphate + NH3 + hydrogen peroxide. (Gene Ontology, GO_0004733))
ST6GAL1, ST6GAL2 (beta-galactoside alpha-2,6-sialyltransferase activity; Catalysis of the reaction: CMP-N-acetylneuraminate + beta-D-galactosyl-(1->4)-acetyl-beta-D-glucosamine = CMP + alpha-N-acetylneuraminyl-(2->6)-beta-D-galactosyl-(1->4)-N-acetyl-beta-D-glucosamine. (Gene Ontology, GO_0003835))
NTMT2, NTMT1 (N-terminal protein N-methyltransferase activity; Catalysis of the transfer of a methyl group from S-adenosyl-L-methionine (AdoMet) to the alpha-amino group of the N-terminal amino or imino acid residue of a protein substrate. For example, yeast Tae1p and mammalian family member METTL11A preferentially modify the N-terminal residue of substrates with the N-terminal sequence X-Pro-Lys, where X can be Pro, Ala, or Ser. (Gene Ontology, GO_0071885))
TYW5 (tRNAPhe (7-(3-amino-3-carboxypropyl)wyosine37-C2)-hydroxylase activity)
ACY1, ACY3, ASPA, DARS1 (aminoacylase activity; Catalysis of the reaction: an N-acyl-L-amino acid + H2O = a carboxylate + an L-amino acid. (Gene Ontology, GO_0004046))
SEPHS1, SEPHS2 (phosphotransferase activity, paired acceptors; Catalysis of the transfer of two phosphate groups from a donor, such as ATP, to two different acceptors. (Gene Ontology, GO_0016781))
DCPH1, ICMT, LCMT1, PCMT1, PCMTD1, PCMTD2 (protein carboxyl O-methyltransferase activity; Catalysis of the transfer of a methyl group to a carboxyl group on a protein. (Gene Ontology, GO_0051998))
MMAB (corrinoid adenosyltransferase activity; Catalysis of the reaction: ATP + cob(I)alamin + H2O = phosphate + diphosphate + adenosylcobalamin. (Gene Ontology, GO_0008817))
ALOX12B (linoleate 9S-lipoxygenase activity; Catalysis of the reaction: linoleate + O2 = (9S,10E,12Z)-9-hydroperoxy-10,12-octadecadienoate. (Gene Ontology, GO_1990136))
GPHA2, GPHB5, PSMC5 (thyrotropin-releasing hormone receptor binding; Interacting selectively and non-covalently with a receptor for thyrotropin-releasing hormone, a tripeptide hormone that is produced by the hypothalamus and stimulates the release of thyroid-stimulating hormone (TSH) and prolactin by the anterior pituitary. (Gene Ontology, GO_0031531))
TAS1R2, TAS1R3 (sweet taste receptor activity; Combining with soluble sweet compounds to initiate a change in cell activity. These receptors are responsible for the sense of sweet taste. (Gene Ontology, GO_0033041))
IPMK, ITPK1, ITPKA, ITPKB, ITPKC (inositol trisphosphate kinase activity; Catalysis of the reaction: inositol trisphosphate + ATP = inositol tetrakisphosphate + ADP. (Gene Ontology, GO_0051766))
SULT1A1, SULT1A2, SULT1E1 (flavonol 3-sulfotransferase activity; Catalysis of the reaction: 3'-phospho-5'-adenylyl sulfate + quercetin = adenosine 3',5'-diphosphate + H(+) + quercetin 3-sulfate. (Gene Ontology, GO_0047894))
ABCA1, ABCA2, ABCB1, ABCB4 (sphingolipid floppase activity)
NPPB (diuretic hormone activity; The action characteristic of a diuretic hormone, any peptide hormone that, upon receptor binding, regulates water balance and fluid secretion. (Gene Ontology, GO_0008613))
MTHFS (5-formyltetrahydrofolate cyclo-ligase activity)
GAMT (guanidinoacetate N-methyltransferase activity; Catalysis of the reaction: S-adenosyl-L-methionine + guanidinoacetate = S-adenosyl-L-homocysteine + creatine + H(+). (Gene Ontology, GO_0030731))
GBA3, GLB1, GLB1L, GLB1L2, GLB1L3 (beta-galactosidase activity; Catalysis of the hydrolysis of terminal, non-reducing beta-D-galactose residues in beta-D-galactosides. (Gene Ontology, GO_0004565))
GFPT1, GFPT2 (glutamine-fructose-6-phosphate transaminase (isomerizing) activity; Catalysis of the reaction: beta-D-fructose 6-phosphate + L-glutamine = D-glucosamine 6-phosphate + L-glutamate. (Gene Ontology, GO_0004360))
TRNT1 (CCA tRNA nucleotidyltransferase activity; Catalysis of the reaction: ATP + tRNA(n) = diphosphate + tRNA(n+1). (Gene Ontology, GO_0004810))
CYP17A1 (17-alpha-hydroxyprogesterone aldolase activity; Catalysis of the reaction: 17-alpha-hydroxyprogesterone = acetaldehyde + 4-androstene-3,17-dione. (Gene Ontology, GO_0047442))
CALCRL, RAMP2 (adrenomedullin binding)
CRPPA (D-ribitol-5-phosphate cytidylyltransferase activity)
ACLY (ATP citrate synthase activity; Catalysis of the reaction: acetyl-CoA + ADP + H(+) + oxaloacetate + phosphate = ATP + citrate + CoA. (Gene Ontology, GO_0003878))
HTR3A, HTR3B, HTR3C, HTR3D, HTR3E (serotonin-gated monoatomic cation-selective channel activity)
EXT1, EXTL1 (glucuronosyl-N-acetylglucosaminyl-proteoglycan 4-alpha-N-acetylglucosaminyltransferase activity; Catalysis of the reaction: beta-D-glucuronosyl-(1,4)-N-acetyl-alpha-D-glucosaminyl-proteoglycan + UDP-N-acetyl-D-glucosamine = N-acetyl-alpha-D-glucosaminyl-(1,4)-beta-D-glucuronosyl-(1,4)-N-acetyl-alpha-D-glucosaminyl-proteoglycan + UDP. (Gene Ontology, GO_0050508))

Collection: GO Molecular Function Annotations 2023
